positive regulation of cyclic-nucleotide phosphodiesterase activity
Homo sapiens, miEAA, miRPathDB GO Biological process mature

microRNAs (6):
- hsa-let-7a-2-3p
- hsa-let-7c-3p
- hsa-let-7g-3p
- hsa-miR-1-3p
- hsa-miR-196b-5p
- hsa-miR-29b-3p
